Set: Bulla Of Lung
Species: Homo sapiens
Database: Harmonizome dataset DisGeNET Gene-Disease Associations
Link: https://www.disgenet.org/browser/0/1/0/C0241982
Set type: disease
Association: gene-disease associations curated from genetic association studies
Measurement: genetic association by data aggregation from genome-wide association and other genetic association studies

Genes (11):
- CD274 (CD274 molecule)
- CTNNB1 (catenin beta 1)
- EGF (epidermal growth factor)
- EPHX1 (epoxide hydrolase 1)
- GYPC (glycophorin C (Gerbich blood group))
- HSPG2 (heparan sulfate proteoglycan 2)
- KRT14 (keratin 14)
- SLC9A6 (solute carrier family 9 member A6)
- SMAD2 (SMAD family member 2)
- SMAD4 (SMAD family member 4)
- TIMP2 (TIMP metallopeptidase inhibitor 2)
